# PHENETHYLAMINE

Organism: Homo sapiens
Source: Probes & Drugs

Targets (21):
- ADRA1A (adrenoceptor alpha 1A): biochemical pActivity 5.18
- CYP2A5: biochemical pActivity 5.52
- CYP2A6 (cytochrome P450 family 2 subfamily A member 6): biochemical pActivity 5.36
- HTR1A (5-hydroxytryptamine receptor 1A): biochemical pActivity 5.26
- HTR1B (5-hydroxytryptamine receptor 1B): biochemical pActivity 5.26
- HTR1D (5-hydroxytryptamine receptor 1D): biochemical pActivity 5.26
- HTR1F (5-hydroxytryptamine receptor 1F): biochemical pActivity 5.26
- HTR2A (5-hydroxytryptamine receptor 2A): biochemical pActivity 5.26
- HTR2B (5-hydroxytryptamine receptor 2B): biochemical pActivity 5.26
- HTR2C (5-hydroxytryptamine receptor 2C): biochemical pActivity 5.26
- HTR3A (5-hydroxytryptamine receptor 3A): biochemical pActivity 5.26
- HTR3B (5-hydroxytryptamine receptor 3B): biochemical pActivity 5.26
- HTR4 (5-hydroxytryptamine receptor 4): biochemical pActivity 5.26
- HTR5A (5-hydroxytryptamine receptor 5A): biochemical pActivity 5.26
- HTR5BP (5-hydroxytryptamine receptor 5B, pseudogene): biochemical pActivity 5.26
- HTR6 (5-hydroxytryptamine receptor 6): biochemical pActivity 5.26
- HTR7 (5-hydroxytryptamine receptor 7): biochemical pActivity 5.26
- LOXL2 (lysyl oxidase like 2): cellular pActivity 4.22
- PRSS1 (serine protease 1): biochemical pActivity 4.96
- TAAR1 (trace amine associated receptor 1): agonist; biochemical pActivity 6.6; cellular pActivity 6.96
- TAAR4: agonist, partial agonist; biochemical pActivity 6.0
